microRNA set: PSMA4
Species: Homo sapiens
Database: miEAA, miRTarBase mature

microRNAs (2):
hsa-miR-324-5p, hsa-miR-92a-3p
